S2 cell-line
Drosophila melanogaster, FlyBase phenotype annotations (phenotypic class, or the anatomical structure affected)

Somatic cell of a cultured cell-line that originated from cells of late embryos (20h-24h AEL), likely from a macrophage-like lineage. They grow in a loose monolayer.

Identifier: FBbt:00005737
Synonyms: Schneider 2 cell-line
Parent terms: is a embryo-derived cell-line

Genes whose perturbation gives this phenotype (1):
- N (Notch): N<ΔI.hs> PMID:15611340; N<ΔEGF1-18.hs> PMID:15611340; N<ΔEGFΔLN.hs> PMID:15611340; 2 more
